Organism: Mus musculus
Source: Enrichr library MGI Mammalian Phenotype 2017
Set type: genes associated with a phenotype

Genes (75):
Acan, Acp5, Alx4, Ank, Cacnb1, Cbs, Chuk, Col1a1, Col2a1, Crebbp, Csf1r, Cyp26b1, Cyp51, Disp1, Eif3c, En1, Ext1, Fgf18, Fgfr1, Fkbp8, Fmn1, Frem2, Frs2, Gdf5, Gli3,
Grem1, Grip1, Hoxa13, Idua, Ift172, Ift27, Itgb1, Kif1b, Lama5, Lgi4, Lnpk, Lrp5, Lrp6, Med1, Meox2, Nog, Nos3, Nsdhl, Pax3, Pbx1, Pcsk5, Pkdcc, Psen1, Pth1r, Rab34,
Rdh10, Reck, Rela, Ror2, Rspo2, Ryr1, S1pr1, Sc5d, Shh, Smpd3, Sp7, Spry4, Sufu, Svep1, Tbx3, Tent5a, Tgfb2, Thrb, Tmem132a, TP63, Trp53, Twist1, Wnt5a, Wnt7a, Zbtb16

Gene set: MP:0002109 abnormal limb morphology
